Germ cells, Endoderm cells
Mus musculus, singleCellBase

Subtypes: Primordial germ cells
Papers: Single-cell patterning and axis characterization in the murine and human definitive endoderm
Tissue: Endoderm cells

Markers, PMID 33106598 (2):
- Dppa3 (developmental pluripotency-associated 3)
- Pou5f1 (POU domain, class 5, transcription factor 1)
